Organism: Homo sapiens
Source: Enrichr library Rummagene kinases
Set type: gene sets mined from supplementary tables of open-access papers
Resource: https://rummagene.com/

Genes (14):
- AKT1 (AKT serine/threonine kinase 1)
- BRAF (B-Raf proto-oncogene, serine/threonine kinase)
- CDKN1B (cyclin dependent kinase inhibitor 1B)
- EGFR (epidermal growth factor receptor)
- ERBB2 (erb-b2 receptor tyrosine kinase 2)
- MAP2K1 (mitogen-activated protein kinase kinase 1)
- MAPK1 (mitogen-activated protein kinase 1)
- MTOR (mechanistic target of rapamycin kinase)
- RAF1 (Raf-1 proto-oncogene, serine/threonine kinase)
- RB1 (RB transcriptional corepressor 1)
- SRC (SRC proto-oncogene, non-receptor tyrosine kinase)
- STAT3 (signal transducer and activator of transcription 3)
- SYK (spleen associated tyrosine kinase)
- TSC2 (TSC complex subunit 2)

Gene set: PMC6069689-12859 2018 2183 MOESM5 ESM.xlsx-INBIACore Oncopanel Overlap-CHEK2 CHEK2
Study: PMC6069689
